# mesencephalic nucleus of trigeminal nerve

Organism: Danio rerio
Source: FishEnrichr library Phenotype GeneRIF Predicted zscore
Set type: genes predicted for the term from their co-expression with genes already linked to it

Genes (73):
- abrab (actin binding Rho activating protein b)
- adcyap1b (adenylate cyclase activating polypeptide 1b)
- agrn (agrin)
- aicda (activation induced cytidine deaminase)
- asic2 (acid sensing ion channel subunit 2)
- atp6ap2 (ATPase H+ transporting accessory protein 2)
- avpr1ab (arginine vasopressin receptor 1Ab)
- bsx (brain specific homeobox)
- celf2 (cugbp, Elav-like family member 2)
- chrna6 (cholinergic receptor, nicotinic, alpha 6)
- clstn1 (calsyntenin 1)
- ctnnb1 (catenin beta 1)
- cxcr2 (C-X-C motif chemokine receptor 2)
- cyp19a1a (cytochrome P450 family 19 subfamily A member 1a)
- cyp21a2 (cytochrome P450 family 21 subfamily A member 2)
- drgx (dorsal root ganglia homeobox)
- fgf23 (fibroblast growth factor 23)
- fgf5 (fibroblast growth factor 5)
- frem2b (FRAS1 related extracellular matrix 2b)
- galr2b (galanin receptor 2b)
- gcgrb (glucagon receptor b)
- gdnfa (glial cell derived neurotrophic factor a)
- ghsra (growth hormone secretagogue receptor a)
- gnb5b (G protein subunit beta 5b)
- hcrt (hypocretin neuropeptide precursor)
- hsp70.3 (heat shock cognate 70-kd protein, tandem duplicate 3)
- hsp90aa1.2 (heat shock protein 90 alpha family class A member 1, tandem duplicate 2)
- id4 (inhibitor of DNA binding 4)
- ifng1r (interferon gamma related)
- irx1b (iroquois homeobox 1b)
- kcnip3b (potassium voltage-gated channel interacting protein 3b)
- kif1b (kinesin family member 1B)
- kif5aa (kinesin family member 5A, a)
- kitb (KIT proto-oncogene, receptor tyrosine kinase b)
- ldb2a (LIM domain binding 2a)
- lhx2b (LIM homeobox 2b)
- lhx4 (LIM homeobox 4)
- msi2b (musashi RNA-binding protein 2b)
- mtf1 (metal-regulatory transcription factor 1)
- mul2 (mitochondrial E3 ubiquitin protein ligase 2)
- ndr2 (nodal-related 2)
- npas4a (neuronal PAS domain protein 4a)
- nphs1 (NPHS1 adhesion molecule, nephrin)
- nr2e3 (nuclear receptor subfamily 2, group E, member 3)
- nr4a3 (nuclear receptor subfamily 4, group A, member 3)
- nr5a1a (nuclear receptor subfamily 5, group A, member 1a)
- nsfa (N-ethylmaleimide-sensitive factor a)
- ntrk3a (neurotrophic tyrosine kinase, receptor, type 3a)
- olfm1b (olfactomedin 1b)
- opn4xb (opsin 4xb)
- p2rx3a (purinergic receptor P2X, ligand-gated ion channel, 3a)
- pcdh15a (protocadherin-related 15a)
- per2 (period circadian clock 2)
- prox1a (prospero homeobox 1a)
- pth4 (parathyroid hormone 4)
- reep6 (receptor accessory protein 6)
- rxfp1 (relaxin family peptide receptor 1)
- scube1 (signal peptide, CUB domain, EGF-like 1)
- sema6a (sema domain, transmembrane domain (TM), and cytoplasmic domain, (semaphorin) 6A)
- sim1a (SIM bHLH transcription factor 1a)
- slit1a (slit homolog 1a (Drosophila))
- slit2 (slit homolog 2 (Drosophila))
- smad9 (SMAD family member 9)
- sox17 (SRY-box transcription factor 17)
- spon1b (spondin 1b)
- spred2b (sprouty related EVH1 domain containing 2b)
- stmn4 (stathmin-like 4)
- tafazzin (tafazzin, phospholipid-lysophospholipid transacylase)
- tcf7l2 (transcription factor 7 like 2)
- tnni1a (troponin I type 1a (skeletal, slow))
- unc119a1 (unc-119 lipid binding chaperone a1)
- zic2a (zic family member 2 (odd-paired homolog, Drosophila), a)
- zic3 (zic family member 3 heterotaxy 1 (odd-paired homolog, Drosophila))
